PD231541
Homo sapiens, Probes & Drugs

Targets (4):
- KMT2A (lysine methyltransferase 2A): biochemical pActivity 5.45
- MEN1 (menin 1): biochemical pActivity 5.45
- PTPN11 (protein tyrosine phosphatase non-receptor type 11): biochemical pActivity 5.7
- RORC (RAR related orphan receptor C): biochemical pActivity 7.55
